negative regulation of B cell apoptotic process
Canis lupus familiaris, Gene Ontology annotations

Any process that stops, prevents, or reduces the frequency, rate, or extent of B cell apoptotic process.

Identifier: GO:0002903
Synonyms: down regulation of B cell apoptosis; down-regulation of B cell apoptosis; downregulation of B cell apoptosis
Parent terms: is a regulation of B cell apoptotic process; is a negative regulation of lymphocyte apoptotic process
Regulates: negatively regulates B cell apoptotic process
Child terms with annotated genes: negative regulation of mature B cell apoptotic process (2)
Aspect: biological process
Evidence codes: IEA electronic annotation

Genes annotated directly (1):
- IRS2 (insulin receptor substrate 2): involved in, IEA

Further genes annotated to more specific terms (2):
BCL10, MIF
